protein localization to nucleus (GO:0034504)
Caenorhabditis elegans, WormEnrichr library GO Biological Process GeneRIF

Set type: genes linked to the term through PubMed papers that mention both

Genes (63):
- ocr-2 (Ion transport domain-containing protein)
- plk-1 (Serine/threonine-protein kinase plk-1)
- par-3 (PDZ domain-containing protein;Partitioning defective protein 3)
- clk-1 (NADPH-dependent 3-demethoxyubiquinone 3-hydroxylase, mitochondrial)
- lem-3 (Ankyrin repeat and LEM domain-containing protein 1 homolog)
- apr-1 (Adenomatous polyposis coli protein;Adenomatous polyposis coli protein-related protein 1)
- pmk-1 (Mitogen-activated protein kinase pmk-1)
- par-6 (Partitioning defective protein 6)
- him-5 (High Incidence of Males (increased X chromosome loss))
- bub-3 (Mitotic checkpoint protein bub-3)
- enu-3.1 (ENhancer of Uncoordination)
- syp-4 (Synaptonemal complex protein 4)
- bub-1 (Mitotic checkpoint serine/threonine-protein kinase bub-1)
- ifet-1 (Translational repressor ifet-1)
- lin-18 (Inactive tyrosine-protein kinase RYK)
- yap-1 (Yes-associated protein homolog 1)
- efl-1 (E2F/DP family winged-helix DNA-binding domain-containing protein)
- daf-16 (Forkhead box protein O)
- myrf-1 (Myelin regulatory factor homolog 1, N-terminal)
- pry-1 (Axin-like protein pry-1)
- lin-53 (putative histone-binding protein lin-53)
- fbf-2 (Fem-3 mRNA-binding factor 2)
- ham-1 (Stork-head box protein ham-1)
- atfs-1 (Stress activated transcription factor atfs-1)
- hcp-3 (Histone H3-like centromeric protein hcp-3)
- cki-1 (Cyclin-dependent kinase inhibitor 1)
- npp-5 (Nuclear pore complex protein 5)
- egl-4 (cGMP-dependent protein kinase;cGMP-dependent protein kinase egl-4)
- unc-84 (Nuclear migration and anchoring protein unc-84)
- air-2 (Aurora/IPL1-related protein kinase 2)
- hsp-16.2 (Heat shock protein hsp-16.2;SHSP domain-containing protein)
- lmn-1 (Lamin-1)
- trx-1 (Thioredoxin-1)
- hlh-30 (Helix-loop-helix protein 30)
- figl-1 (AAA domain-containing protein;Fidgetin-like protein 1;Spastin/Vps4 C-terminal domain-containing protein)
- bet-1 (Bromodomain-containing protein bet-1)
- trx-3 (protein-disulfide reductase)
- knl-2 (Kinetochore null protein 2)
- syp-2 (Biogenesis of lysosome-related organelles complex 1 subunit 1)
- wrm-1 (Armadillo repeat-containing protein wrm-1)
- knl-1 (Outer kinetochore KNL1 complex subunit knl-1)
- pinn-1 (Peptidyl-prolyl cis-trans isomerase)
- his-3 (Histone H2A)
- mdf-1 (uncharacterized protein)
- eak-7 (MTOR-associated protein MEAK7)
- snpc-4 (snRNA-activating protein complex subunit 4 homolog)
- pot-1 (Protection of telomeres homolog 1)
- sir-2.4 (NAD-dependent protein deacetylase sir-2.4)
- sys-1 (Beta-catenin homolog sys-1)
- zyx-1 (Zyxin)
- unc-6 (Netrin unc-6)
- sun-1 (Sun domain-containing protein 1)
- myrf-2 (Myelin regulatory factor homolog 2, N-terminal)
- sydn-1 (Synaptic defective enhancer 1)
- pgl-1 (Guanyl-specific ribonuclease pgl-1)
- dapk-1 (Death-associated protein kinase dapk-1;non-specific serine/threonine protein kinase)
- syp-3 (Synaptonemal complex protein 3)
- zfp-1 (Zinc finger protein zfp-1)
- pop-1 (Protein pop-1)
- pch-2 (Putative pachytene checkpoint protein 2)
- ooc-5 (Torsin-like protein)
- syp-1 (uncharacterized protein)
- dpy-30 (Dosage compensation protein dpy-30)
